3-hydroxyisobutyryl-CoA hydrolase activity
Canis lupus familiaris, Gene Ontology annotations

Catalysis of the reaction: 3-hydroxy-2-methylpropanoyl-CoA + H2O = CoA + 3-hydroxy-2-methylpropanoate.

Identifier: GO:0003860
Parent terms: is a short-chain fatty acyl-CoA hydrolase activity
Aspect: molecular function
Evidence codes: IEA electronic annotation

Genes annotated directly (1):
- HIBCH (3-hydroxyisobutyryl-CoA hydrolase): enables, IEA
